otic vesicle (part 1 of 4)
Danio rerio, Alliance of Genome Resources curated wild-type expression

Epithelial sac present beside the fifth rhombomere; forms the semicircular canals dorsally and the otolith organs ventrally, and houses the acoustico-vestibular sensory epithelia (maculae) of hair cells. (Also see Anatomical Atlas entry for ear by T. Whitfield.)

Identifier: ZFA:0000051
Synonyms: otocyst; ov
Parent terms: is a anatomical entity; is a embryonic structure
Child terms with annotated genes: immature macula (17); otolith (31); otic vesicle protrusion (9)
Aspect: zebrafish anatomy

Genes expressed here (1152):
- lrrc59: (Pharyngula:High-pec, RNA in situ); (Hatching:Long-pec, RNA in situ)
- pax5: (Segmentation:14-19 somites, RNA in situ) PMID:32338604; (Pharyngula:Prim-25, RNA in situ) PMID:31022185; 25 more
- gata3 (GATA binding protein 3): (Pharyngula:High-pec, RNA in situ); (Pharyngula:Prim-15, RNA in situ); 7 more
- dkk2: (Pharyngula:Prim-15, RNA in situ) PMID:25038040
- bmp7a: (Pharyngula:Prim-5, RNA in situ) PMID:10662635
- loxhd1a: (Larval:Day 5, RNA in situ) PMID:41071356
- ndrg3b: (Pharyngula:High-pec, RNA in situ); (Pharyngula:Prim-25, RNA in situ); 2 more
- abhd3 (abhydrolase domain containing 3, phospholipase): (Hatching:Long-pec, RNA in situ); (Pharyngula:High-pec, RNA in situ)
- pomt1: (Pharyngula:Prim-15, RNA in situ) PMID:18632251
- kcnma1b: (Larval:Protruding-mouth, RNA in situ) PMID:33728688
- bmp6: (Hatching:Long-pec, RNA in situ); (Pharyngula:Prim-15, RNA in situ); 2 more
- pmm2: (Pharyngula:High-pec, RNA in situ); (Hatching:Long-pec, RNA in situ)
- galnt11: (Hatching:Long-pec, RNA in situ); (Segmentation:26+ somites, RNA in situ); 5 more
- wnt4: (Pharyngula:Prim-15, RNA in situ); (Pharyngula:Prim-25, RNA in situ); 1 more
- jam2b: (Segmentation:20-25 somites, RNA in situ) PMID:22815827; (Segmentation:20-25 somites, RNA in situ); 3 more
- pomgnt1: (Pharyngula:Prim-15, RNA in situ) PMID:18632251
- mapk4: (Pharyngula:Prim-5, RNA in situ) PMID:16774848; (Hatching:Long-pec, RNA in situ) PMID:16774848
- rgs18: (Hatching:Long-pec, RNA in situ) PMID:22308195; (Pharyngula:Prim-5, immunohistochemistry) PMID:22308195; 2 more
- swap70b: (Pharyngula:Prim-15, RNA in situ) PMID:24177263; (Segmentation:14-19 somites, RNA in situ) PMID:24177263
- rarab: (Pharyngula:Prim-5, RNA in situ) PMID:25473832
- sulf2a: (Hatching:Long-pec, RNA in situ) PMID:20981828
- zfp36l1a: (Pharyngula:Prim-5, RNA in situ); (Segmentation:26+ somites, RNA in situ); 5 more
- rtn4b: (Pharyngula:Prim-5, RNA in situ) PMID:24755266
- mmrn2b: (Segmentation:26+ somites, RNA in situ) PMID:18095348; (Larval:Protruding-mouth, RNA in situ) PMID:18095348
- dnaaf2: (Pharyngula:Prim-15, RNA in situ) PMID:29741156
- epha4a: (Segmentation:14-19 somites, RNA in situ) PMID:8575301
- esama: (Hatching:Long-pec, RNA in situ) PMID:19504456
- scn1bb: (Larval:Protruding-mouth, immunohistochemistry) PMID:19020043
- igsf9b (immunoglobulin superfamily, member 9b): (Pharyngula:Prim-5, RNA in situ); (Segmentation:26+ somites, RNA in situ); 1 more
- pthlhb: (Larval:Protruding-mouth, RNA in situ) PMID:22761277
- prkacab: (Larval:Protruding-mouth, RNA in situ) PMID:30468770
- mtr: (Pharyngula:Prim-15, RNA in situ); (Pharyngula:Prim-25, RNA in situ)
- st8sia5: (Hatching:Long-pec, RNA in situ) PMID:18642128
- mad2l1: (Hatching:Long-pec, RNA in situ); (Pharyngula:High-pec, RNA in situ)
- slc12a2: (Hatching:Long-pec, RNA in situ); (Pharyngula:High-pec, RNA in situ); 1 more
- cldnj: (Pharyngula:Prim-5, RNA in situ) PMID:21610158; (Hatching:Long-pec, RNA in situ) PMID:15925497; 2 more
- sh3pxd2b: (Pharyngula:High-pec, RNA in situ); (Hatching:Long-pec, RNA in situ)
- frmd8: (Pharyngula:Prim-5, RNA in situ) PMID:19572019
- ywhabb: (Hatching:Long-pec, RNA in situ) PMID:17127101
- slc25a12: (Pharyngula:Prim-15, RNA in situ); (Segmentation:20-25 somites, RNA in situ); 3 more
- trip11: (Pharyngula:High-pec, RNA in situ); (Hatching:Long-pec, RNA in situ)
- ripor2: (Larval:Protruding-mouth, RNA in situ) PMID:24958875
- glis3: (Hatching:Long-pec, RNA in situ) PMID:30555422
- pax2b: (Segmentation:20-25 somites, RNA in situ) PMID:9671580; (Pharyngula:Prim-15, RNA in situ) PMID:17166920
- tjap1: (Pharyngula:High-pec, RNA in situ); (Hatching:Long-pec, RNA in situ)
- calm1a: (Segmentation:20-25 somites, RNA in situ) PMID:28148652; (Segmentation:14-19 somites, RNA in situ) PMID:28148652
- esco2: (Hatching:Long-pec, RNA in situ) PMID:21637801; (Pharyngula:Prim-5, RNA in situ) PMID:21637801; 1 more
- wnt5b: (Hatching:Long-pec, RNA in situ); (Pharyngula:High-pec, RNA in situ)
- ywhaba: (Hatching:Long-pec, RNA in situ) PMID:17127101; (Pharyngula:Prim-5, RNA in situ) PMID:17127101
- sall4: (Pharyngula:Prim-25, RNA in situ); (Segmentation:20-25 somites, RNA in situ); 3 more
- wu:fb71f10: (Pharyngula:Prim-5, RNA in situ)
- fgfr4: (Pharyngula:Prim-5, RNA in situ) PMID:25473832; (Segmentation:20-25 somites, RNA in situ) PMID:25473832
- lrp5: (Pharyngula:Prim-5, RNA in situ) PMID:28677207; (Pharyngula:Prim-15, RNA in situ) PMID:28677207; 1 more
- cldn29: (Hatching:Long-pec, RNA in situ); (Pharyngula:High-pec, RNA in situ)
- golga2: (Pharyngula:Prim-5, immunohistochemistry) PMID:27791112; (Pharyngula:Prim-15, immunohistochemistry) PMID:27791112
- hspa5: (Segmentation:20-25 somites, RNA in situ); (Pharyngula:High-pec, RNA in situ); 5 more
- en2b: (Segmentation:20-25 somites, RNA in situ) PMID:11477690
- dcdc2b: (Larval:Protruding-mouth, RNA in situ) PMID:25601850
- mapk7: (Pharyngula:Prim-5, RNA in situ) PMID:37256363; (Pharyngula:Prim-5, RNA in situ) PMID:16774848; 2 more
- lama1: (Pharyngula:Prim-5, RNA in situ) PMID:21246659; (Larval:Protruding-mouth, RNA in situ) PMID:16522196; 4 more
- hs6st1b: (Hatching:Long-pec, RNA in situ) PMID:17075883; (Pharyngula:Prim-5, RNA in situ) PMID:17075883
- lmo4a: (Pharyngula:Prim-25, RNA in situ); (Segmentation:20-25 somites, RNA in situ); 5 more
- otol1a: (Larval:Protruding-mouth, RNA in situ) PMID:15905077; (Hatching:Long-pec, RNA in situ) PMID:15905077
- morn3: (Segmentation:20-25 somites, RNA in situ); (Pharyngula:High-pec, RNA in situ); 5 more
- lamc3: (Hatching:Long-pec, RNA in situ) PMID:21246659; (Larval:Protruding-mouth, RNA in situ) PMID:21246659; 1 more
- slc35d1a: (Pharyngula:Prim-5, RNA in situ); (Pharyngula:Prim-25, RNA in situ); 3 more
- smad1: (Pharyngula:Prim-25, RNA in situ); (Pharyngula:Prim-15, RNA in situ)
- rnd3a: (Pharyngula:Prim-25, RNA in situ); (Segmentation:26+ somites, RNA in situ); 3 more
- fras1: (Hatching:Long-pec, RNA in situ) PMID:20419147
- cdkn1ca: (Pharyngula:Prim-5, RNA in situ) PMID:21205785
- fgf8b: (Hatching:Long-pec, RNA in situ) PMID:19562753; (Hatching:Pec-fin, RNA in situ) PMID:17708537
- alkbh4: (Pharyngula:Prim-5, RNA in situ) PMID:28924386
- cetp: (Pharyngula:Prim-25, RNA in situ); (Pharyngula:High-pec, RNA in situ); 5 more
- gnav1: (Larval:Protruding-mouth, RNA in situ) PMID:38727814; (Larval:Protruding-mouth, RNA in situ) PMID:19164534; 1 more
- bricd5: (Pharyngula:High-pec, RNA in situ); (Pharyngula:Prim-5, RNA in situ); 6 more
- lmo4b: (Pharyngula:Prim-15, RNA in situ); (Pharyngula:Prim-25, RNA in situ)
- metrnla: (Pharyngula:Prim-15, RNA in situ); (Hatching:Long-pec, RNA in situ); 5 more
- kdm6ba: (Pharyngula:Prim-5, RNA in situ) PMID:28372944
- ptpn2b: (Hatching:Long-pec, RNA in situ); (Pharyngula:High-pec, RNA in situ)
- sec61a1b: (Pharyngula:High-pec, RNA in situ); (Hatching:Long-pec, RNA in situ)
- sema6d (semaphorin 6D): (Pharyngula:Prim-15, RNA in situ); (Hatching:Long-pec, RNA in situ); 4 more
- tgfb3: (Larval:Protruding-mouth, RNA in situ)
- ids (iduronate 2-sulfatase): (Larval:Protruding-mouth, RNA in situ) PMID:19761845; (Hatching:Long-pec, RNA in situ) PMID:19761845
- sema3d: (Hatching:Long-pec, RNA in situ) PMID:9915572
- ahcyl1: (Segmentation:26+ somites, RNA in situ); (Pharyngula:Prim-5, RNA in situ); 5 more
- shisa2a: (Pharyngula:High-pec, RNA in situ); (Hatching:Long-pec, RNA in situ); 5 more
- oprm1: (Hatching:Long-pec, RNA in situ) PMID:18082336
- pdlim4: (Larval:Day 4, RNA in situ) PMID:17045553
- ldlrap1a: (Pharyngula:High-pec, RNA in situ); (Pharyngula:Prim-15, RNA in situ); 5 more
- st3gal8: (Pharyngula:Prim-5, RNA in situ) PMID:25534026
- mapk6 (mitogen-activated protein kinase 6): (Pharyngula:Prim-5, RNA in situ) PMID:16774848; (Hatching:Long-pec, RNA in situ) PMID:16774848
- gpx1b: (Hatching:Long-pec, RNA in situ); (Pharyngula:Prim-15, RNA in situ); 5 more
- stxbp6: (Pharyngula:High-pec, RNA in situ); (Pharyngula:Prim-15, RNA in situ); 5 more
- bambib: (Pharyngula:Prim-5, RNA in situ); (Pharyngula:Prim-25, RNA in situ); 5 more
- lrp2a: (Pharyngula:Prim-25, RNA in situ) PMID:21455927; (Pharyngula:Prim-5, RNA in situ) PMID:21455927; 6 more
- tmc6a: (Larval:Protruding-mouth, RNA in situ) PMID:42031255; (Pharyngula:Prim-5, RNA in situ) PMID:42031255; 2 more
- id:ibd1125: (Pharyngula:Prim-5, RNA in situ)
- smc4: (Hatching:Long-pec, RNA in situ) PMID:19723591
- dlx3b: (Segmentation:26+ somites, immunohistochemistry) PMID:15459102; (Pharyngula:Prim-15, RNA in situ) PMID:15604103; 33 more
- pdlim1: (Larval:Day 4, RNA in situ) PMID:17045553; (Pharyngula:Prim-15, RNA in situ) PMID:17045553; 1 more
- rnf41: (Pharyngula:Prim-5, RNA in situ) PMID:21596016
- il13ra2: (Pharyngula:High-pec, RNA in situ); (Hatching:Long-pec, RNA in situ)
- unc119a1: (Larval:Day 4, RNA in situ) PMID:31055152
- igfbp5a: (Hatching:Long-pec, RNA in situ) PMID:20081093; (Hatching:Pec-fin, RNA in situ) PMID:20081093
- hs2st1a: (Pharyngula:Prim-25, RNA in situ) PMID:17195182
- col4a4: (Pharyngula:Prim-25, RNA in situ) PMID:37002899; (Pharyngula:Prim-5, RNA in situ) PMID:37002899
- pabpc1a: (Pharyngula:Prim-25, RNA in situ); (Hatching:Long-pec, RNA in situ)
- emx2: (Segmentation:26+ somites, RNA in situ); (Hatching:Long-pec, RNA in situ); 5 more
- slc44a4: (Pharyngula:Prim-5, RNA in situ) PMID:28013291; (Pharyngula:Prim-15, RNA in situ) PMID:28013291; 1 more
- cd9b: (Pharyngula:Prim-5, RNA in situ); (Pharyngula:Prim-15, RNA in situ); 5 more
- prdm12b: (Pharyngula:Prim-5, RNA in situ) PMID:24631215
- arl4cb: (Hatching:Long-pec, RNA in situ); (Pharyngula:High-pec, RNA in situ)
- ripk4 (receptor-interacting serine-threonine kinase 4): (Pharyngula:Prim-25, RNA in situ); (Segmentation:20-25 somites, RNA in situ); 5 more
- tmed9: (Hatching:Long-pec, RNA in situ); (Segmentation:26+ somites, RNA in situ); 5 more
- thbs1b: (Segmentation:20-25 somites, RNA in situ); (Pharyngula:Prim-25, RNA in situ); 5 more
- m17: (Larval:Protruding-mouth, RNA in situ) PMID:18201692; (Hatching:Long-pec, RNA in situ) PMID:18201692
- mustn1b: (Hatching:Long-pec, RNA in situ) PMID:27565701
- opcml: (Pharyngula:Prim-5, RNA in situ) PMID:38540422
- fgf24: (Segmentation:14-19 somites, RNA in situ) PMID:21215261; (Segmentation:14-19 somites, RNA in situ) PMID:19562753; 3 more
- lgr4: (Larval:Day 4, RNA in situ) PMID:21570488; (Pharyngula:Prim-5, RNA in situ) PMID:21570488; 4 more
- flnba: (Segmentation:26+ somites, RNA in situ); (Segmentation:20-25 somites, RNA in situ); 5 more
- fxyd3 (FXYD domain containing ion transport regulator 3): (Pharyngula:Prim-5, RNA in situ); (Segmentation:20-25 somites, RNA in situ); 1 more
- sntb1: (Pharyngula:High-pec, RNA in situ); (Hatching:Long-pec, RNA in situ)
- mmp2: (Segmentation:26+ somites, RNA in situ); (Pharyngula:High-pec, RNA in situ); 5 more
- col15a1a: (Pharyngula:Prim-5, RNA in situ) PMID:18281032; (Hatching:Long-pec, RNA in situ) PMID:18281032; 5 more
- anxa6: (Pharyngula:Prim-5, RNA in situ); (Pharyngula:Prim-15, RNA in situ); 3 more
- ephb4b: (Pharyngula:High-pec, RNA in situ); (Hatching:Long-pec, RNA in situ)
- hs6st1a: (Segmentation:26+ somites, RNA in situ); (Hatching:Long-pec, RNA in situ); 6 more
- meltf: (Hatching:Long-pec, RNA in situ); (Pharyngula:High-pec, RNA in situ)
- f11r.1: (Segmentation:26+ somites, RNA in situ); (Pharyngula:Prim-5, RNA in situ); 8 more
- cdnf: (Larval:Protruding-mouth, RNA in situ) PMID:32631936; (Hatching:Long-pec, RNA in situ) PMID:32631936
- rnd1a: (Pharyngula:Prim-5, RNA in situ); (Segmentation:26+ somites, RNA in situ); 1 more
- sp5b (Sp5 transcription factor b): (Pharyngula:Prim-5, RNA in situ) PMID:36244503; (Segmentation:20-25 somites, RNA in situ) PMID:36244503
- f11r.2 (F11 receptor, tandem duplicate 2): (Hatching:Long-pec, RNA in situ) PMID:22815827; (Pharyngula:Prim-5, RNA in situ) PMID:22815827; 1 more
- nsfb (N-ethylmaleimide-sensitive factor b): (Hatching:Long-pec, RNA in situ) PMID:26618645
- sp5a: (Segmentation:14-19 somites, RNA in situ) PMID:36244503; (Pharyngula:Prim-5, RNA in situ) PMID:39761737
- cers4a (ceramide synthase 4a): (Hatching:Long-pec, RNA in situ) PMID:23203913
- f2rl1.2: (Hatching:Long-pec, RNA in situ) PMID:21181945; (Pharyngula:Prim-5, RNA in situ) PMID:21181945
- cyp26c1: (Hatching:Long-pec, RNA in situ) PMID:23165295; (Pharyngula:High-pec, RNA in situ) PMID:15979416; 2 more
- dnmt3bb.1: (Pharyngula:Prim-25, RNA in situ); (Pharyngula:Prim-5, RNA in situ); 5 more
- atf5a: (Pharyngula:Prim-5, RNA in situ) PMID:32663618
- fli1: (Pharyngula:Prim-5, RNA in situ) PMID:15944192
- mb: (Larval:Day 4, RNA in situ) PMID:19378255; (Hatching:Long-pec, RNA in situ) PMID:19378255; 2 more
- entpd1: (Pharyngula:Prim-25, RNA in situ); (Hatching:Long-pec, RNA in situ); 5 more
- gmnn: (Pharyngula:Prim-5, RNA in situ); (Segmentation:26+ somites, RNA in situ); 1 more
- stau2: (Pharyngula:Prim-5, RNA in situ) PMID:16513105
- chpt1: (Hatching:Long-pec, RNA in situ); (Pharyngula:High-pec, RNA in situ)
- rrbp1b: (Pharyngula:Prim-5, RNA in situ); (Pharyngula:Prim-25, RNA in situ); 5 more
- drd4-rs: (Hatching:Long-pec, RNA in situ) PMID:16764679; (Pharyngula:Prim-25, RNA in situ) PMID:16764679
- abcc4: (Pharyngula:Prim-25, RNA in situ) PMID:25173977; (Hatching:Long-pec, RNA in situ) PMID:25173977
- bmp5: (Hatching:Long-pec, RNA in situ) PMID:27790787; (Pharyngula:Prim-15, RNA in situ); 8 more
- atp1a1a.1: (Segmentation:26+ somites, RNA in situ); (Pharyngula:Prim-25, RNA in situ); 6 more
- tmie: (Pharyngula:Prim-5, RT-PCR) PMID:18330929; (Hatching:Long-pec, RT-PCR) PMID:18330929; 1 more
- aldh1a3: (Segmentation:20-25 somites, RNA in situ) PMID:25473832; (Pharyngula:Prim-25, RNA in situ) PMID:18178530; 2 more
- prkacbb: (Hatching:Long-pec, RNA in situ) PMID:30468770
- kcnj2b: (Hatching:Long-pec, RNA in situ) PMID:34558132
- sec23a: (Pharyngula:High-pec, RNA in situ); (Hatching:Long-pec, RNA in situ)
- soul4: (Pharyngula:Prim-5, RNA in situ) PMID:21440679; (Hatching:Pec-fin, RNA in situ) PMID:21440679; 2 more
- neurod1: (Pharyngula:Prim-5, RNA in situ) PMID:25473832; (Larval:Protruding-mouth, RNA in situ) PMID:39761737; 9 more
- epha7: (Pharyngula:Prim-5, RNA in situ) PMID:8806819; (Segmentation:20-25 somites, RNA in situ) PMID:8806819; 1 more
- chpfa: (Larval:Protruding-mouth, RNA in situ) PMID:23703795; (Hatching:Long-pec, RNA in situ) PMID:23703795
- papss2b: (Pharyngula:Prim-25, RNA in situ); (Segmentation:26+ somites, RNA in situ); 5 more
- cib1: (Pharyngula:High-pec, RNA in situ); (Hatching:Long-pec, RNA in situ)
- pcsk5b: (Larval:Protruding-mouth, RNA in situ) PMID:20882679; (Hatching:Long-pec, RNA in situ) PMID:20882679; 2 more
- chac1: (Larval:Protruding-mouth, RNA in situ) PMID:31189567
- dnaaf6: (Pharyngula:Prim-15, RNA in situ) PMID:29741156
- blm: (Pharyngula:Prim-15, RNA in situ) PMID:17483412; (Larval:Day 4, RNA in situ) PMID:17483412; 7 more
- grk5: (Hatching:Long-pec, RNA in situ) PMID:19801552
- rhoub: (Segmentation:20-25 somites, RNA in situ); (Pharyngula:Prim-5, RNA in situ); 6 more
- kdelr2a: (Hatching:Long-pec, RNA in situ); (Pharyngula:High-pec, RNA in situ)
- pik3c2a: (Pharyngula:High-pec, RNA in situ); (Pharyngula:Prim-15, RNA in situ); 2 more
- ca8: (Pharyngula:Prim-25, RNA in situ); (Hatching:Long-pec, RNA in situ) PMID:30862666; 6 more
- hey1: (Pharyngula:Prim-5, RNA in situ); (Segmentation:20-25 somites, RNA in situ); 5 more
- lmo4la: (Segmentation:20-25 somites, RNA in situ) PMID:14516683; (Hatching:Long-pec, RNA in situ) PMID:37510276; 1 more
- vgll4a: (Hatching:Long-pec, RNA in situ) PMID:29454044; (Pharyngula:Prim-5, RNA in situ) PMID:29454044
- pcbp4: (Hatching:Long-pec, RNA in situ) PMID:32007595
- large2: (Segmentation:14-19 somites, RNA in situ) PMID:18632251; (Pharyngula:Prim-15, RNA in situ) PMID:18632251
- gpatch3: (Larval:Protruding-mouth, immunohistochemistry) PMID:28397860; (Hatching:Long-pec, immunohistochemistry) PMID:28397860
- tcf7: (Segmentation:14-19 somites, RNA in situ) PMID:15765502
- tcf7l1a: (Segmentation:20-25 somites, RNA in situ); (Segmentation:26+ somites, RNA in situ); 1 more
- plxna1a: (Hatching:Pec-fin, RNA in situ) PMID:29107805; (Pharyngula:Prim-25, RNA in situ) PMID:29107805; 2 more
- trmu: (Hatching:Pec-fin, RNA in situ) PMID:30137487; (Hatching:Long-pec, RNA in situ) PMID:30137487; 1 more
- rab11al: (Pharyngula:High-pec, RNA in situ); (Pharyngula:Prim-25, RNA in situ); 2 more
- gon4lb: (Pharyngula:Prim-5, RNA in situ) PMID:32848183
- ofd1: (Pharyngula:Prim-5, RNA in situ) PMID:18971206
- col27a1a: (Pharyngula:Prim-5, RNA in situ); (Segmentation:26+ somites, RNA in situ); 1 more
- nherf1a: (Pharyngula:Prim-5, RNA in situ); (Pharyngula:High-pec, RNA in situ); 5 more
- qsox1 (quiescin Q6 sulfhydryl oxidase 1): (Pharyngula:Prim-15, RNA in situ); (Segmentation:26+ somites, RNA in situ); 5 more
- agrn: (Pharyngula:Prim-25, RNA in situ); (Segmentation:20-25 somites, RNA in situ); 5 more
- bmp2b: (Pharyngula:Prim-25, RNA in situ) PMID:37510276; (Pharyngula:Prim-25, RNA in situ); 11 more
- lingo3a: (Segmentation:26+ somites, RNA in situ); (Pharyngula:High-pec, RNA in situ); 3 more
- spint1a: (Pharyngula:Prim-25, RNA in situ); (Segmentation:20-25 somites, RNA in situ); 6 more
- ncoa3: (Larval:Protruding-mouth, RNA in situ) PMID:33326993; (Larval:Day 5, RNA in situ) PMID:33326993
- kcnt2a: (Larval:Protruding-mouth, RNA in situ) PMID:33728688; (Hatching:Long-pec, RNA in situ) PMID:33728688
- grhl1: (Pharyngula:Prim-5, RNA in situ) PMID:25896282
- ywhae2: (Hatching:Long-pec, RNA in situ) PMID:17127101
- kank1a: (Pharyngula:Prim-5, RNA in situ) PMID:27292017; (Hatching:Long-pec, RNA in situ) PMID:27292017
- bambia: (Pharyngula:Prim-25, RNA in situ); (Pharyngula:Prim-15, RNA in situ); 1 more
- angptl7: (Pharyngula:High-pec, RNA in situ); (Hatching:Long-pec, RNA in situ)
- eif3i: (Pharyngula:Prim-25, RNA in situ); (Hatching:Long-pec, RNA in situ)
- alcamb: (Pharyngula:Prim-25, RNA in situ); (Pharyngula:Prim-15, RNA in situ); 3 more
- fzd7a: (Segmentation:20-25 somites, RNA in situ); (Pharyngula:Prim-5, RNA in situ); 5 more
- atp1a1a.2: (Segmentation:26+ somites, RNA in situ); (Pharyngula:Prim-15, RNA in situ); 5 more
- agr2: (Pharyngula:Prim-5, RNA in situ) PMID:24768923; (Pharyngula:Prim-5, RNA in situ) PMID:17175205; 14 more
- cep70: (Pharyngula:Prim-5, immunohistochemistry) PMID:19254375
- rspo2: (Pharyngula:Prim-25, RNA in situ) PMID:25448983; (Pharyngula:Prim-5, RNA in situ) PMID:33712657; 3 more
- wnt7aa: (Pharyngula:Prim-5, RNA in situ) PMID:21300182
- llgl2: (Pharyngula:Prim-25, RNA in situ); (Hatching:Long-pec, RNA in situ); 6 more
- arl13b: (Segmentation:20-25 somites, immunohistochemistry) PMID:19008302; (Pharyngula:Prim-5, RNA in situ) PMID:19906870; 1 more
- ovol1a: (Hatching:Long-pec, RNA in situ) PMID:20463035; (Pharyngula:Prim-5, RNA in situ) PMID:20463035
- znf536 (zinc finger protein 536): (Hatching:Long-pec, RNA in situ); (Pharyngula:High-pec, RNA in situ)
- slc25a55a: (Hatching:Long-pec, RNA in situ); (Pharyngula:High-pec, RNA in situ)
- ncstn: (Pharyngula:Prim-5, RNA in situ) PMID:25940938; (Hatching:Long-pec, RNA in situ) PMID:25940938
- acy3.2: (Pharyngula:Prim-5, RNA in situ)
- dao.2: (Pharyngula:Prim-15, RNA in situ)
- sox9b: (Pharyngula:High-pec, RNA in situ); (Pharyngula:Prim-15, RNA in situ); 9 more
- wnt16: (Pharyngula:High-pec, RNA in situ); (Pharyngula:Prim-25, RNA in situ); 5 more
- bhlhe41: (Pharyngula:Prim-15, RNA in situ) PMID:19578937; (Segmentation:26+ somites, RNA in situ) PMID:19578937
- ankef1b: (Pharyngula:Prim-5, RNA in situ) PMID:31520739; (Larval:Day 4, RNA in situ) PMID:31520739; 1 more
- frem3: (Pharyngula:Prim-25, RNA in situ) PMID:18816440; (Pharyngula:Prim-25, RNA in situ); 9 more
- prmt1: (Pharyngula:Prim-5, RNA in situ) PMID:21214862
- plxnb2b: (Pharyngula:Prim-5, RNA in situ) PMID:20737504; (Hatching:Long-pec, RNA in situ) PMID:20737504; 1 more
- crk: (Hatching:Long-pec, RNA in situ) PMID:34268820; (Larval:Protruding-mouth, RNA in situ) PMID:34268820; 2 more
- rbms3 (RNA binding motif, single stranded interacting protein): (Hatching:Long-pec, RNA in situ) PMID:23091072
- lrrc8ab: (Hatching:Long-pec, RNA in situ) PMID:31941702
- has3: (Hatching:Long-pec, RNA in situ); (Pharyngula:High-pec, RNA in situ)
- fgf18a: (Hatching:Long-pec, RNA in situ) PMID:19562753
- hmga1a: (Hatching:Long-pec, RNA in situ) PMID:21530505
- adgrg6: (Hatching:Long-pec, RNA in situ) PMID:19745155; (Hatching:Long-pec, RNA in situ); 6 more
- gramd1bb: (Pharyngula:Prim-5, RNA in situ) PMID:26420894
- cldn3c: (Larval:Protruding-mouth, RNA in situ) PMID:34046408; (Hatching:Long-pec, RNA in situ)
- pcsk5a: (Hatching:Long-pec, RNA in situ) PMID:20882679; (Larval:Protruding-mouth, RNA in situ) PMID:20882679; 4 more
- lnx2b: (Segmentation:20-25 somites, RNA in situ) PMID:19668196; (Pharyngula:Prim-5, RNA in situ) PMID:19668196; 1 more
- pcnt: (Hatching:Long-pec, RNA in situ); (Pharyngula:Prim-5, RNA in situ); 5 more
- ccng1: (Pharyngula:High-pec, RNA in situ); (Hatching:Long-pec, RNA in situ)
- med12 (mediator complex subunit 12): (Pharyngula:Prim-5, RNA in situ) PMID:16344459
- vwa5a: (Hatching:Long-pec, RNA in situ); (Pharyngula:High-pec, RNA in situ)
- hsd11b2: (Pharyngula:Prim-15, RNA in situ); (Segmentation:26+ somites, RNA in situ); 5 more
- arcn1b: (Hatching:Long-pec, RNA in situ); (Pharyngula:High-pec, RNA in situ)
- serpinh1b: (Segmentation:20-25 somites, RNA in situ); (Pharyngula:High-pec, RNA in situ); 6 more
- sfrp2: (Segmentation:20-25 somites, RNA in situ) PMID:16504595; (Pharyngula:Prim-5, RNA in situ) PMID:16504595; 2 more
- raraa: (Pharyngula:Prim-5, RNA in situ) PMID:25473832
- lmx1ba: (Pharyngula:Prim-25, RNA in situ) PMID:39651757
- gstm.1: (Pharyngula:Prim-5, RNA in situ); (Segmentation:20-25 somites, RNA in situ); 1 more
- bcl2l10: (Segmentation:20-25 somites, RNA in situ); (Pharyngula:Prim-5, RNA in situ); 1 more
- mfn2: (Hatching:Long-pec, RNA in situ) PMID:20951042; (Larval:Day 4, RNA in situ) PMID:20951042
- fgf8a: (Segmentation:20-25 somites, RNA in situ) PMID:25473832; (Pharyngula:Prim-5, RNA in situ) PMID:25473832; 35 more
- ap1s1 (adaptor related protein complex 1 subunit sigma 1): (Pharyngula:Prim-25, RNA in situ); (Pharyngula:Prim-15, RNA in situ)
- agbl2: (Hatching:Long-pec, RNA in situ) PMID:24743595
- limk2 (LIM domain kinase 2): (Hatching:Long-pec, RNA in situ) PMID:17300993; (Pharyngula:Prim-15, RNA in situ) PMID:17300993
- zgc:64022: (Pharyngula:Prim-25, RNA in situ); (Pharyngula:High-pec, RNA in situ); 5 more
- cfdp1 (chromatin remodeling protein CFDP1): (Larval:Day 6, RNA in situ) PMID:29107067; (Larval:Day 5, RNA in situ) PMID:29107067; 2 more
- ccbe1: (Pharyngula:Prim-5, RNA in situ) PMID:19287381; (Segmentation:14-19 somites, RNA in situ) PMID:19287381
- wars1: (Pharyngula:Prim-5, RNA in situ) PMID:35815345
- kars1 (lysyl-tRNA synthetase 1): (Hatching:Long-pec, RNA in situ) PMID:34172899; (Pharyngula:Prim-5, RNA in situ) PMID:34172899
- eif4a2: (Pharyngula:Prim-25, RNA in situ)
- foxg1a (forkhead box G1a): (Hatching:Long-pec, RNA in situ) PMID:38378191; (Larval:Protruding-mouth, RNA in situ) PMID:38378191; 1 more
- ran: (Pharyngula:Prim-25, RNA in situ); (Hatching:Long-pec, RNA in situ)
- si:ch211-152c2.3: (Pharyngula:High-pec, RNA in situ); (Pharyngula:Prim-25, RNA in situ); 5 more
- calm1b: (Pharyngula:High-pec, expression assay); (Hatching:Long-pec, expression assay)
- dnmt1: (Pharyngula:Prim-5, RNA in situ) PMID:32848183
- pla2g4aa: (Pharyngula:Prim-5, RNA in situ) PMID:26644349
- tpbg: (Pharyngula:Prim-15, RNA in situ); (Pharyngula:Prim-5, RNA in situ); 5 more
- gsc (goosecoid): (Pharyngula:Prim-5, RNA in situ) PMID:39761737; (Pharyngula:Prim-25, RNA in situ); 17 more
- rabep1: (Pharyngula:Prim-25, immunohistochemistry) PMID:18364699
- arfip2b: (Pharyngula:Prim-5, RNA in situ); (Segmentation:26+ somites, RNA in situ); 5 more
- abcb6a: (Larval:Protruding-mouth, RNA in situ) PMID:39557842
- fzd8a: (Hatching:Long-pec, RNA in situ) PMID:19595791
- hapln3: (Pharyngula:Prim-15, RNA in situ); (Hatching:Long-pec, RNA in situ) PMID:23293587; 1 more
- tmem43: (Hatching:Long-pec, RNA in situ) PMID:36076925; (Larval:Protruding-mouth, RNA in situ) PMID:36076925
- rxfp2l: (Larval:Protruding-mouth, RNA in situ) PMID:26173401
- thoc1: (Pharyngula:Prim-5, RNA in situ) PMID:32848183
- rtknb: (Pharyngula:Prim-25, RNA in situ); (Segmentation:26+ somites, RNA in situ); 5 more
- kcnj12a: (Hatching:Long-pec, RNA in situ) PMID:34558132; (Larval:Protruding-mouth, RNA in situ) PMID:34558132
- crabp2b: (Pharyngula:Prim-25, RNA in situ); (Pharyngula:Prim-25, RNA in situ) PMID:15661643; 8 more
- b3gnt7: (Pharyngula:Prim-5, RNA in situ); (Pharyngula:Prim-25, RNA in situ); 5 more
- tpm4b: (Hatching:Long-pec, RNA in situ); (Pharyngula:Prim-15, RNA in situ); 2 more
- slc34a2b: (Pharyngula:Prim-25, RNA in situ); (Larval:Protruding-mouth, RNA in situ) PMID:28542524; 7 more
- slc2a1a: (Larval:Protruding-mouth, RNA in situ) PMID:19458281
- tent5ba: (Pharyngula:Prim-25, RNA in situ); (Segmentation:26+ somites, RNA in situ); 5 more
- kdm6a: (Pharyngula:Prim-5, RNA in situ) PMID:23354975
- dlb: (Segmentation:14-19 somites, RNA in situ) PMID:9806913
- fgf16 (fibroblast growth factor 16): (Pharyngula:Prim-5, RNA in situ) PMID:16815307; (Pharyngula:Prim-15, RNA in situ) PMID:16815307; 2 more
- e2f5: (Segmentation:20-25 somites, RNA in situ); (Pharyngula:Prim-5, RNA in situ); 2 more
- cldna: (Pharyngula:Prim-15, RNA in situ) PMID:20885782; (Pharyngula:Prim-5, RNA in situ) PMID:25617438; 10 more
- ssr4: (Hatching:Long-pec, RNA in situ); (Pharyngula:High-pec, RNA in situ)
- pnrc2: (Hatching:Long-pec, RNA in situ); (Larval:Protruding-mouth, RNA in situ)
- cryaba: (Hatching:Long-pec, RNA in situ) PMID:29162721
- plxna2: (Hatching:Long-pec, RNA in situ) PMID:29107805; (Pharyngula:Prim-25, RNA in situ) PMID:29107805; 1 more
- si:dkey-222f8.3: (Pharyngula:High-pec, RNA in situ); (Hatching:Long-pec, RNA in situ)
